Organism: Mus musculus
Source: Enrichr library CellMarker 2024
Set type: marker genes of a cell type
Resource: http://bio-bigdata.hrbmu.edu.cn/CellMarker/

Genes (9):
- Cd24a (CD24a antigen)
- Csf3r (colony stimulating factor 3 receptor)
- Cxcr2 (C-X-C motif chemokine receptor 2)
- FCGR1A
- Il1b (interleukin 1 beta)
- Il1r2 (interleukin 1 receptor, type II)
- Mmp9 (matrix metallopeptidase 9)
- S100a8 (S100 calcium binding protein A8 (calgranulin A))
- S100a9 (S100 calcium binding protein A9 (calgranulin B))

Gene set: Neutrophil Liver Mouse
